glucose-1,6-bisphosphate synthase activity (GO:0047933)
Homo sapiens, miEAA, GO Annotations indirect mature

microRNAs (116):
hsa-let-7b-5p, hsa-miR-7110-3p, hsa-miR-2114-3p, hsa-miR-4500, hsa-let-7d-5p, hsa-miR-4774-5p, hsa-miR-3689c, hsa-miR-519d-3p, hsa-let-7c-5p, hsa-miR-6837-3p, hsa-miR-4534, hsa-miR-3910, hsa-miR-17-5p, hsa-miR-3135a, hsa-miR-7106-5p, hsa-miR-6740-3p, hsa-miR-4458, hsa-miR-182-3p, hsa-miR-5681b, hsa-miR-4796-3p, hsa-miR-6831-5p, hsa-miR-6817-3p, hsa-miR-29b-1-5p, hsa-miR-1976, hsa-miR-106b-5p,
hsa-miR-615-3p, hsa-miR-3176, hsa-miR-8073, hsa-miR-133a-5p, hsa-miR-7157-5p, hsa-miR-150-5p, hsa-miR-4496, hsa-miR-6856-5p, hsa-miR-100-3p, hsa-miR-1273h-5p, hsa-miR-8082, hsa-miR-6892-3p, hsa-miR-6747-3p, hsa-miR-183-5p, hsa-miR-4768-5p, hsa-miR-20a-5p, hsa-miR-4531, hsa-miR-6758-5p, hsa-miR-4451, hsa-miR-2276-5p, hsa-miR-27a-3p, hsa-miR-4434, hsa-miR-149-3p, hsa-miR-4728-5p, hsa-miR-518b,
hsa-miR-5703, hsa-miR-548an, hsa-miR-6785-5p, hsa-miR-6744-3p, hsa-miR-518d-3p, hsa-let-7a-5p, hsa-miR-1233-5p, hsa-miR-98-5p, hsa-miR-597-3p, hsa-miR-6888-3p, hsa-miR-496, hsa-miR-660-3p, hsa-miR-6764-3p, hsa-miR-4757-5p, hsa-miR-6727-3p, hsa-miR-6504-3p, hsa-miR-606, hsa-miR-6124, hsa-miR-6833-3p, hsa-miR-6832-5p, hsa-miR-6754-3p, hsa-miR-6780a-5p, hsa-miR-4753-3p, hsa-miR-3922-3p, hsa-miR-518e-3p,
hsa-miR-30b-3p, hsa-miR-130b-5p, hsa-miR-3689a-3p, hsa-miR-548az-5p, hsa-miR-6824-3p, hsa-miR-4743-3p, hsa-miR-6778-5p, hsa-miR-5193, hsa-miR-3927-3p, hsa-let-7f-5p, hsa-miR-548t-5p, hsa-let-7g-5p, hsa-miR-6878-3p, hsa-miR-152-5p, hsa-miR-19a-3p, hsa-miR-3120-5p, hsa-miR-4722-3p, hsa-miR-3664-5p, hsa-miR-20b-5p, hsa-miR-6799-5p, hsa-miR-6883-5p, hsa-miR-186-3p, hsa-miR-323a-3p, hsa-miR-518a-3p, hsa-miR-6873-3p,
hsa-miR-3689b-3p, hsa-miR-4516, hsa-let-7e-5p, hsa-miR-412-3p, hsa-miR-6778-3p, hsa-let-7i-5p, hsa-miR-4310, hsa-miR-518c-3p, hsa-miR-6809-3p, hsa-miR-27b-3p, hsa-miR-93-5p, hsa-miR-518f-3p, hsa-miR-642a-5p, hsa-miR-221-5p, hsa-miR-6779-5p, hsa-miR-19b-3p
